Relations of Homo sapiens TMEM156 in MSigDB transcription factor motif sets, through Pathway Commons

TMEM156 has its expression controlled by FOXJ2; GABPA; GABPB2; JUN; LEF1; MAX; MYC; SREBF1.